GO term: eisosome
Species: Candida tropicalis MYA-3404
Database: Gene Ontology annotations
Description: A cell part that is composed of the eisosome membrane or MCC domain, a furrow-like plasma membrane sub-domain and associated integral transmembrane proteins, and the proteins (eisosome filaments) that form a scaffolding lattice on the cytoplasmic face. Eisosomes broadly affect overall plasma membrane organization.
Identifier: GO:0032126
Parent terms: is a cellular anatomical structure
Child terms with annotated genes: eisosome membrane domain/MCC (1)
Aspect: cellular component
Evidence codes: IEA electronic annotation

Genes annotated directly: located in, IEA (11):
- CTRG_04846 (uncharacterized protein)
- SUR7 (Sur7p)
- SLK19 (Slk19p)
- MDG1 (Mdg1p)
- NCE102 (Nce102p)
- RTA3 (Rta3p)
- PIL1 (lipid-binding protein)
- CTRG_02640 (uncharacterized protein)
- LSP1 (lipid-binding protein)
- CTRG_03855 (uncharacterized protein)
- CTRG_05331 (uncharacterized protein)

Further genes annotated to more specific terms (1):
CTRG_01589
